# Hypertrophic neuropathy of Dejerine-Sottas

Organism: Homo sapiens
Source: Enrichr library Rare Diseases GeneRIF Gene Lists
Set type: genes associated with a disease
Resource: https://www.ncbi.nlm.nih.gov/gene/about-generif

Genes (110):
AARS1, AGER, AIFM1, ALMS1, ALS2, AP4S1, AP5B1, ATL1, ATP2B4, BSCL2, C19orf12, CANX, CASP8, CCT5, CMTX3, CNTF, CYP2U1, CYP7B1, DCTN1, DDHD1, DDHD2, DNAJB2, DNM2, DPP6, DPY30,
DYNC1H1, EGFR, EGR2, ERLIN2, EXOSC3, FA2H, FARS2, FBLN5, FGD4, FIG4, GAN, GARS1, GBA2, GDAP1, GJB1, GNB4, HINT1, HK1, HOXD10, HSPB1, HSPB8, HSPD1, IGHMBP2, INF2, KIF1A,
KIF5A, L1CAM, LITAF, LMNA, LRSAM1, MARS1, MFN2, MME, MORC2, MPZ, MT-ATP6, MTM1, MTMR2, MTRFR, NDRG1, NEFL, NIPA1, NT5C2, NTRK1, PDK3, PEX7, PHYH, PLA2G6, PLEKHG5, PLP1,
PMP2, PMP22, PNPLA6, POLG, PRPH, PRPS1, PRX, RAB7A, REEP1, REEP2, SACS, SBF1, SBF2, SEPTIN9, SH3TC2, SLC12A6, SLC25A46, SLC33A1, SOX10, SPART, SPAST, SPG11, SPG21, SPG7, SPTLC1,
SPTLC2, TECPR2, TFG, TRPV4, TTR, WASHC5, WNK1, YARS1, ZFYVE26, ZFYVE27
